microRNA set: negative regulation of blood-brain barrier permeability (GO:1905604)
Species: Mus musculus
Database: miEAA, GO Annotations indirect mature

microRNAs (21):
- mmu-miR-106a-5p
- mmu-miR-126a-3p
- mmu-miR-146a-5p
- mmu-miR-150-5p
- mmu-miR-15a-5p
- mmu-miR-16-5p
- mmu-miR-17-3p
- mmu-miR-17-5p
- mmu-miR-1969
- mmu-miR-20a-5p
- mmu-miR-20b-5p
- mmu-miR-29b-3p
- mmu-miR-329-3p
- mmu-miR-340-5p
- mmu-miR-362-3p
- mmu-miR-381-3p
- mmu-miR-466f-3p
- mmu-miR-466i-3p
- mmu-miR-499-5p
- mmu-miR-539-3p
- mmu-miR-93-5p
